Kinase: BMPR1B (bone morphogenetic protein receptor type 1B)
Species: Homo sapiens
Database: KEA3, prePPI library
Content: binding partners predicted by PrePPI

Interacting proteins (854):
CSNK1A1L, CAV1, GBX2, TEC, TAOK2, CNPPD1, MAPKAPK3, NRIP1, SOX8, ALX1, GOLGA4, ACIN1, OTOR, MEIS3, ADRB2, LRP6, NGFR, ATP1B1, ITGB2, CDC42BPB, CDX2, CLK4, ALX4, BHLHE22, MAG,
PARD6B, SOX5, HOXB1, STRADB, GRK6, SGK2, TGFBR1, NLK, PRKCD, VAV3, STK4, DLX5, GRK5, PRKG2, CDC42BPA, SOST, HIPK3, DCC, RELN, BAMBI, CABP4, EP300, PROP1, IKZF1, CITED1,
THRA, PIAS2, OXT, CENPI, EVX1, CCN2, DYRK3, UNC5B, CC2D2A, SYK, KAZALD1, EFNB1, SASH3, CD276, OXSR1, CDK18, PRKACG, BRCA2, EPB41L5, CNNM4, CREB1, PRKAA2, RAB6B, MAP3K9, DLG1,
PSEN2, PDE3A, COL2A1, GDF2, PIWIL2, MAP4K5, EPHB4, NRK, CCNB1, VSX2, CDKL1, SMAD1, DMBX1, ACHE, RDH10, ERBB4, BMP5, LIMK2, PRKAA1, CIT, TAF4, CUL3, OSTF1, NKX2-1, NOTCH3,
PAQR5, NECTIN1, LHX8, LEF1, SOX2, CLN8, MAST1, NKX2-2, MYLK3, AMBN, FANCG, AXIN2, PRKACA, STK17B, BMP8B, ABI2, ILK, GRK3, SHBG, POU4F3, CSNK1G3, PAX7, TSSK3, STK26, EIF2AK3,
MMP19, SIRT1, MAPK10, RHOA, FBN2, SLIT2, PLXNA3, REC8, MAX, CDK5R1, DSCAML1, SOX9, NECTIN3, AKT3, TIAM1, BDNF, SMAD6, WNK3, NHLH2, SLIT1, NOG, MNX1, ATM, NPPC, EIF2B4,
CLSTN1, MSTN, AMELX, DYRK1A, FKBP6, ADAMTS1, INHBC, TNNT1, PRKDC, MINK1, INHA, MLH1, MAP3K13, RPS6, BMI1, RHOJ, CDK2, YWHAH, BMP4, GJA5, UBE3A, TSC22D1, CSNK2A3, CCNT1, PSEN1,
KL, CDK15, EXT1, FKBP11, TESK2, EFNA5, ACD, LMX1B, NEK4, SPON2, HOXB8, NEBL, PLS3, NKX3-1, EMX2, COBL, CHD7, RAB3A, MYF5, MGP, GREM2, BMPR2, TBCK, CDK17, CDKL3,
CELF1, SOCS6, ABL1, FGFR4, EGFR, RAF1, GDF1, IRX5, SALL1, STAT1, HOXC4, MAPK3, LNPK, CHEK1, SFRP1, SMO, ARX, ROCK1, WHRN, FRK, SMURF2, NELL1, STAT3, CAPN5, PRKCZ,
THY1, DAPK3, HOXC8, GLI2, NRAS, UBE2Z, GPNMB, CSNK2A1, MPZL1, IRAK2, ENAM, SMAD7, RASD2, DLX2, NOTCH2, CCND3, PARN, GNA12, COL1A1, HDAC7, TDRD1, MAPKAPK2, VSX1, VAX1, GRAP,
MAP3K6, CCNI, MUSK, FUT8, TRIB3, SMAD2, SIX4, GDF9, GNAQ, LYPD6B, HOXD3, DCLK2, CCNYL1, JUN, PRKCG, LYN, MYC, FOXC1, CLK2, HOXD12, P2RX7, MAP3K12, ZFYVE16, FKBP5, DCLK1,
RAC2, TSSK2, LHX9, CELSR2, MAST4, EPHA8, USP15, APOA5, EPHA6, PLK1, TBX5, AR, TTK, C2CD3, FLT1, RPS6KA6, LATS2, RAB23, PCSK5, PICK1, ERBB3, RASL12, TWSG1, BAIAP2, EPHA3,
ERN1, NFKB1, EPHA5, FOXO3, SGK3, EPHA4, LHX1, RPS6KB2, DVL2, NPM2, ZFP42, TEK, FSHR, PBX3, RYK, PTGS2, STK39, LZTR1, RAD23B, SOHLH2, PKN2, HIPK2, JUP, SPP1, RPL24,
STK33, STUB1, FER, VEPH1, CSNK1E, FN1, EREG, GNAS, FGFR2, SF3B1, FZD1, PAQR7, HOXA5, PRKCI, ACVRL1, GDF3, BARX2, RET, ALOX15, IL6R, APP, GRK1, MAPK6, OTUB1, MSX2,
NODAL, EIF2B2, POU4F2, LEFTY2, ULK1, FIGLA, PKNOX1, PPP3CC, ARHGEF6, ISL2, FGF4, PIM3, SMAD9, ACVR1C, ITGB3, NOBOX, PAK2, CTNNBIP1, CCNYL3, CCNE2, DCAF12, SH3KBP1, NKX2-8, CDK9, HOXA1,
GSK3B, STK3, PDGFRB, POMK, ZMIZ1, EPHA2, SCYL2, UNC5C, WWOX, JMJD6, MYLK2, ESR1, FRS2, ROR1, PRKCQ, VAX2, GRK2, BMP6, SKI, RPGRIP1L, GFPT1, HTRA1, CDH4, SMAD3, NTRK3,
GDF15, INHBE, PBX1, IGFBP5, CREB3L2, STAT5B, RAX, TLK2, JAK2, DCAF6, IL6, EPHA1, CCND1, NFYC, NTF4, PAX1, ALCAM, TWIST2, PAK4, NRCAM, YBX2, NPR2, FANCL, SEMA3F, PRKG1,
HDAC1, INSRR, ACVR2A, NRP1, PRPH2, STK36, LEFTY1, PAK1, STK38, LATS1, SMURF1, SUPT6H, FGFR3, EMC3, ULK2, MARK1, RPS6KB1, VAV2, STAMBP, APC, ESR2, BMP1, CSNK1D, CRKL, EPHB2,
FSTL3, SEMA3C, FSTL1, MAP2K1, ADNP, GRK4, PHKG1, UNC5A, GJA8, CD2AP, NTF3, MARK4, HNF1A, FGF7, PRRX1, ITCH, IGSF1, HOXA3, TP63, HOXB2, JUND, PEG10, MAP2K7, AHSG, CDK5,
RXFP2, EVA1C, BRAF, CDK14, DMPK, RIPK2, FGF23, RXRA, SEMA4F, PRLR, BRSK2, PXK, GDF7, KRAS, PKN3, MAPK8IP3, NANOS3, UHMK1, TGFB2, CAMK1, USP33, WNT4, MSX1, PAK5, CCNO,
NEK10, MAPK4, BTK, MAPK9, TSSK6, RBP4, INSR, GSK3A, GRB2, NOTCH4, PLK4, BCL2, TTC17, STK32B, GREM1, OSTN, MAPK12, PAQR8, CDK1, PRKCH, CRX, XIAP, OTX2, HOXC11, MAP4K1,
SQSTM1, VMO1, MAP3K19, NOTCH1, TRIM28, ARRB2, PTN, PKN1, EPHA7, RARG, PRKD1, ERN2, PRKCE, FST, IL17D, SOX6, IL17F, EPHB3, PRKCB, DSCAM, BMP8A, MEIS1, TFAP2A, CCND2, CDC42,
KLHL1, BMPR1A, TGFB3, KIF5C, ATP7A, ENPP1, MAP3K7, SHROOM2, STK38L, KIF5B, FGF6, BMP3, PLEKHB1, IHH, SRC, MAP3K5, PRKAR1B, UCMA, ACVR1, NEK11, PARD6A, HEMGN, SYTL2, PRKD3, DLX6,
MAST2, NKX2-6, PGR, SP1, FMN2, ROS1, DYNC2LI1, CDK6, ZEB1, CDK16, MEN1, BMPR1B, IKBKB, NTN1, FOXL2, NTRK2, BMP15, RHOD, CDC42BPG, ITGB1, TRAF6, TSSK4, FGF3, SNX6, TUFT1,
HMGB3, KALRN, MMP14, YWHAB, FKBP1A, CCNA1, RELA, FYN, BCL2L1, PPP1R2, HRAS, MAPK8, ACVR2B, RAP2A, PTK6, ESRRA, GDF11, PTPRT, JAK1, NPY5R, LFNG, YWHAZ, BMP10, RPS6KA3, MAP4K3,
TNR, NR2F2, STK25, INHBA, EFNA2, IRAK1, STAT5A, PAK6, CDK4, PTGER4, SMAD4, PRKD2, CDKL2, GDF10, OSR2, ERMP1, RAB25, VWC2, SFRP2, DIAPH2, MAPK1, MAPK14, ELAVL1, TGIF2, BMP2,
ARHGEF38, ALX3, VEGFA, UBXN1, PRKAB1, ITGB5, SFN, ARHGAP26, ZAP70, NR4A2, HOXA2, ITGA4, RHEBL1, MED1, PTPRM, PKDCC, EPHB1, TGFBR2, ZBTB16, NIPBL, PRKACB, YWHAQ, DICER1, MAP3K11, UNCX,
PKD1, ERBB2, TP53, DYRK1B, PAX4, VCAM1, CTNNB1, SACK1H, PTF1A, GDF6, HSPA5, PDGFRA, HIPK1, RASA1, PITX1, TGFB1, NCK2, PTPN11, FKBP4, CER1, RBL1, TSPAN12, CCNE1, ZGLP1, WNT6,
LAMC1, SMAD5, LEMD3, PTK2, DMC1, PAK3, CDK5R2, DCAF7, TBX3, RPS6KA2, CDX4, CNTN4, HDAC4, STK11, CTNNA2, GNAT2, KLF10, LMX1A, PEX5, TTC27, GRSF1, CCNG1, AKT2, RTN4, DLG5,
FGFR1, SBDS, GDNF, YWHAG, HHEX, LHX4, PSKH2, NBN, SRPK2, PHKG2, MEIS2, RPS6KC1, YWHAE, HOXA13, INHBB, NEK1, PLA2G4A, MEOX2, AAK1, AIDA, CDX1, ASPN, IL6ST, RAB38, MAPK11,
OPHN1, AIPL1, FSHB, TULP3, SOHLH1, HOXD13, DDR2, SIAH1, KITLG, GDF5, NKX6-1, DYRK2, HMGB1, GLI3, RPS6KA4, RAC1, NCK1, ARL13B, BMP7, RPS27A, MMP20, WNT7B, SPTBN1, AXIN1, CHN1,
PRKCA, CSNK2A2, DOCK7, MAP4K4, GHR, STK35, HMGB2, EZR, EPHA10, GIPC1, NR0B1, HOXA11, CAMK2A, NUAK1, BCOR, MAP3K3, PINK1, PARD3, KDR, PDPK1, MAP3K1, TSSK1B, SOD1, ITK, RIOX1,
STK32C, RBPMS, GUCY2D, CSDE1, MAK, CSNK1A1, RAN, PCYT1B, NTN3, TNIK, NR5A1, TNNI3K, PPP2CA, HDAC2, EIF2B5, CCNA2, ARAF, RBPJ, PRKX, PYGO2, PROX1, PDLIM7, ROBO2, KIT, ACVR1B,
TXK, NR2E3, BMX, AMH, ANKH, IGF1R, NPHP1, RRAS2, AMHR2, MSN, SRGAP1, AKT1, SATB2, L1CAM, RUNX2, ANG, LIMK1, MAP2K2, ROCK2, PTK2B, NKIRAS1, GSC, MAPK13, CYP27B1, GLI1,
ROR2, EMX1, HOXC10, PCGF2
